negative regulation of cardiocyte differentiation
Macaca mulatta, Gene Ontology annotations

Any process that stops, prevents or reduces the frequency, rate or extent of cardiocyte differentiation.

Identifier: GO:1905208
Synonyms: down regulation of cardiac cell differentiation; down regulation of cardiocyte differentiation; down regulation of heart cell differentiation; down-regulation of cardiac cell differentiation; down-regulation of cardiocyte differentiation; down-regulation of heart cell differentiation
Parent terms: is a negative regulation of cell differentiation; is a negative regulation of multicellular organismal process; is a regulation of cardiocyte differentiation
Regulates: negatively regulates cardiocyte differentiation
Child terms with annotated genes: negative regulation of cardioblast differentiation (1); negative regulation of cardiac muscle cell differentiation (6)
Aspect: biological process
Evidence codes: IEA electronic annotation

Genes annotated directly (1):
- EGFR (epidermal growth factor receptor): involved in, IEA

Further genes annotated to more specific terms (7):
- DLL1 (delta like canonical Notch ligand 1)
- DKK1 (dickkopf WNT signaling pathway inhibitor 1)
- FRS2 (fibroblast growth factor receptor substrate 2)
- SOX6 (SRY-box transcription factor 6)
- FZD7 (frizzled class receptor 7)
- BMP2 (bone morphogenetic protein 2)
- PRICKLE1 (prickle planar cell polarity protein 1)
